# Transitional epithelial cell, Kidney

Organism: Mus musculus
Source: CellMarker 2.0
Tissue: Kidney
Condition: normal

Marker genes (5):
- Upk1a (uroplakin 1A): experiment (PMID 30826016)
- Upk1b (uroplakin 1B): experiment (PMID 30826016)
- Upk2 (uroplakin 2): experiment (PMID 30826016)
- Upk3a (uroplakin 3A): experiment (PMID 30826016)
- Upk3b (uroplakin 3B): experiment (PMID 30826016)

Papers: Representation and relative abundance of cell-type selective markers in whole-kidney RNA-Seq data. Kidney international 2019 (PMID 30826016)
